hypoxia-inducible factor in the cardivascular system
Homo sapiens, Harmonizome dataset Biocarta Pathways

Set type: pathway
Association: protein-pathway associations from curated pathways
Measurement: association by literature curation

Genes (16):
VEGFA, COPS5, EDN1, HIF1A, UBE2A, CREB1, NOS3, VHL, ARNT, P4HB, JUN, EP300, LDHA, HSP90AA1, ASPH, EPO
